Organism: Drosophila melanogaster
Source: Gene Ontology annotations
Aspect: biological process
Evidence codes: IPI physical interaction

Genes annotated directly (1):
- GEFmeso (Guanine nucleotide exchange factor in mesoderm): involved in, IPI with Cdc42 PMID:16581976

GO term: regulation of Cdc42 protein signal transduction
Any process that modulates the frequency, rate or extent of Cdc42 protein signal transduction.
Identifier: GO:0032489
Parent terms: is a regulation of Rho protein signal transduction
Regulates: regulates Cdc42 protein signal transduction
